Organism: Homo sapiens
Source: ChEA3 tissue library, hematopoietic
Content: genes co-expressed with the factor in samples of this tissue

Co-expressed genes (300):
HES7, HINT3, CTC1, IGLV3-4, ELK2AP, AC004870.5, TMEM107, MAPKAPK5P1, GBP1P1, RP11-677O4.4, IGLCOR22-2, EMX2, PCMTD1P1, HNRNPABP1, SLC25A48, CNOT7P2, SNX18P14, OR4F16, OR4F29, KCNK16, CTB-60B18.22, PPM1N, TMC5, ACTR3BP3, RP11-702C7.2,
OPN1MW3, CELF5, HMGB4, RAC1P9, MEIOSIN, RPL12P34, EXOC7P1, SCAND3, CYP2G2P, ASS1P5, RP11-451H23.2, CSKMT, RP5-875O13.6, ZNF66, AC064850.4, CEACAM18, RPL12P23, RP11-707M1.1, RP4-799P18.5, LMO3, RP11-748H22.1, HMGN1P14, UBTFL9, RPS3AP46, SIAE,
IFNL4, GFY, PGLYRP2, CACNA1E, CFAP157, AC073150.6, SOWAHB, DUX4L45, GCM1, EFR3B, MTHFD2P1, ARL6IP1P2, RP11-500M8.6, AC091493.1, KLF14, ADAMTS18, ADRB1, SNRPGP2, CTB-54O9.9, ZNF280A, TUBA3C, SCUBE1, PCNX2, SDC3, DPP9,
CTC-534B23.1, NEFHP1, OR51A5P, ALOX12P1, FGF18, ST13P2, GRIA4, RNASEH1P1, ZNF324B, RP11-69H7.2, SFTPC, LA16C-60G3.7, RP13-582O9.6, DPP6, TAGLN2P1, GPR85, POU2F3, PPIL6, RTL3, RP5-874C20.7, CELF4, UBTFL11, NOVA1, SLC16A11, SFI1,
AC004386.4, CDKL1, SNHG32, RGS7BP, ENPP1, TRIM72, CHST5, MIR9-1HG, NTMT2, NPM1P14, WDR74, OR51G2, AC024067.1, SAMD13, RPL3P8, SOX8, BCDIN3D, NDUFS7, GATA5, FAM110D, KNCN, H2AC25, RPS2P45, HBZP1, MDGA2,
NIFKP4, RP11-9E13.4, ANHX, ALG14, KLLN, RP11-451G4.2, RP11-43P5.1, NF1P8, LHX8, ZNF578, FOXD4L4, HTATSF1P1, CDC5L, TFAP2C, PES1P1, ARHGAP44, CACNA1A, GPR35, SLC35G6, FCGR2A, C12orf57, OPRK1, RP11-320A16.1, H3C9P, ABC7-42418200C9.1,
PDGFA, RABGGTB, FKBP1AP3, PGBD4, C19orf48P, ACTN2, RP11-93O17.2, SYCP3, CTB-161M19.1, RP11-438L7.3, ROR1, AP004290.1, ZNF688, KLHL4, PCDH17, RAB12, RPL36P20, BATF2, FAM90A12, PCMTD1P2, SULT1A1, CFAP99, PSG2, AADACL3, AC092835.2,
RBP3, CNKSR2, LRRC37A, AC083899.1, AC092646.1, HMGB1P7, RPSAP39, RBFOX1, TIMM50, SLC6A10P, PAK5, RP11-436M15.1, ANKS4B, BLTP3A, ABC13-47488600E17.1, RP4-539M6.18, KCNMB4, FARSBP1, OXCT2, CTD-2062F14.2, CACNA1I, CTC-559E9.12, AC004066.2, IL1RAPL1, FGF8,
PRAC2, TRIML2, KLF17P1, FSBP, RP11-107P7.6, GM2AP2, CPEB1, SALL1P1, RP11-113I24.1, CALB1, RP11-354K4.1, RPL13P6, AC008686.1, SEC63P2, PRAMEF12, SLC22A8, RPTN, GABBR2, OR52B4, TAF1D, FOXP2, PNKDP1, VN1R79P, F8A2, RP11-82H13.2,
CACNG7, ST13P18, PPIAL4G, NOP56, OR51T1, CT62, ZNF483, DNAJB5P1, AC006014.7, MSX1, CUX2P1, BBIP1, DGAT2L6, DNAAF19, PCDHB10, GSTM3P2, PCDHA11, MMACHC, RPGRIP1, CCR4, WNT3, FSD2, PCSK6, PTGIR, KB-1683C8.1,
RP11-115A14.1, RP11-462H3.2, RP11-154D6.2, AWAT1, QRFP, MYOG, DSCAML1, DNAJB12, RP11-719N22.1, RP11-444B24.2, EMP2, SERAC1, ZNF859P, RP11-566K19.11, GPR15LG, OR6V1, TRPV6, ELOA3BP, FCRLB, GPLD1, ATP8A2, ADAM20P3, RP1-34L19.1, RSRC1, MAPKBP1,
P2RX2, OR2J2, FOXB1, DUXAP6, OR2L5, TAF4B, ELAVL3, ADAM24P, RFPL4AP1, RTL1, BRAT1, COL5A3, FUT2, POM121L9P, ZNF962P, SYT12, USF1, ERCC5, RP11-146E13.5, DCUN1D3, CHEK2P2, RBMX, RP11-583F24.3, NXF2B, MROH2B

Transcription factor: ZNF75A (zinc finger protein 75A)
